Organism: Homo sapiens
Source: Harmonizome dataset PhosphoSitePlus Substrates of Kinases
Set type: kinase
Association: substrate-kinase associations from low-throughput or high-throughput phosphoproteomics data
Measurement: association by data aggregation

Genes (3):
CHEK2, MAP3K20, H3C1

Gene list: ZAK
sterile alpha motif and leucine zipper containing kinase AZK. This gene is a member of the MAPKKK family of signal transduction molecules and encodes a protein with an N-terminal kinase catalytic domain, followed by a leucine zipper motif and a sterile-alpha motif (SAM). This magnesium-binding protein forms homodimers and is located in the cytoplasm. The protein mediates gamma radiation signaling leading to cell cycle arrest and activity of this protein plays a role in cell cycle checkpoint regulation in cells. The protein also has pro-apoptotic activity. Alternate transcriptional splice variants, encoding different isoforms, have been characterized. [provided by RefSeq, Jul 2008] (NCBI Entrez Gene Database, 51776)
Link: http://www.ncbi.nlm.nih.gov/gene/51776
